# RASSF4

Organism: Homo sapiens
Source: Harmonizome dataset Pathway Commons Protein-Protein Interactions
Set type: interacting protein
Association: protein-protein associations from low-throughput or high-throughput protein-protein interaction data
Measurement: association by data aggregation

Ras association (RalGDS/AF-6) domain family member 4. The function of this gene has not yet been determined but may involve a role in tumor suppression. Alternative splicing of this gene results in several transcript variants; however, most of the variants have not been fully described. [provided by RefSeq, Jul 2008] (NCBI Entrez Gene Database, 83937)

Genes (31):
- ACACA (acetyl-CoA carboxylase alpha)
- ANXA1 (annexin A1)
- AURKB (aurora kinase B)
- CDC37 (cell division cycle 37, HSP90 cochaperone)
- CDK3 (cyclin dependent kinase 3)
- DST (dystonin)
- ERC1 (ELKS/RAB6-interacting/CAST family member 1)
- HMGB1 (high mobility group box 1)
- KIF2C (kinesin family member 2C)
- MAP1B (microtubule associated protein 1B)
- MAP1S (microtubule associated protein 1S)
- MOB1A (MOB kinase activator 1A)
- NEB (nebulin)
- PLK1 (polo like kinase 1)
- RAE1 (ribonucleic acid export 1)
- RASSF1 (Ras association domain family member 1)
- RASSF2 (Ras association domain family member 2)
- RASSF3 (Ras association domain family member 3)
- RASSF5 (Ras association domain family member 5)
- RASSF6 (Ras association domain family member 6)
- RUNDC3B (RUN domain containing 3B)
- SAV1 (salvador family WW domain containing protein 1)
- SLMAP (sarcolemma associated protein)
- STK3 (serine/threonine kinase 3)
- STK4 (serine/threonine kinase 4)
- STRN (striatin)
- TAOK1 (TAO kinase 1)
- THAP12 (THAP domain containing 12)
- TSPYL1 (TSPY like 1)
- VAPA (VAMP associated protein A)
- XPO6 (exportin 6)

Link: http://www.ncbi.nlm.nih.gov/gene/83937
